carotene metabolic process
Canis lupus familiaris, Gene Ontology annotations

The chemical reactions and pathways involving carotenes, hydrocarbon carotenoids.

Identifier: GO:0016119
Synonyms: carotene metabolism
Parent terms: is a terpene metabolic process
Child terms with annotated genes: carotene catabolic process (2)
Aspect: biological process
Evidence codes: IEA electronic annotation

Genes annotated directly (1):
- BCO2 (beta-carotene oxygenase 2): involved in, IEA

Further genes annotated to more specific terms (1):
BCO1
